Compound: PD218684
Species: Homo sapiens
Database: Probes & Drugs

Targets (7):
- GRIN3A (glutamate ionotropic receptor NMDA type subunit 3A): biochemical pActivity 4.3
- GRIN2D (glutamate ionotropic receptor NMDA type subunit 2D): biochemical pActivity 4.3
- GRIN2C (glutamate ionotropic receptor NMDA type subunit 2C): biochemical pActivity 4.3
- GRIN2A (glutamate ionotropic receptor NMDA type subunit 2A): biochemical pActivity 4.3
- GRIN2B (glutamate ionotropic receptor NMDA type subunit 2B): biochemical pActivity 4.3
- GRIN1 (glutamate ionotropic receptor NMDA type subunit 1): biochemical pActivity 4.3
- GRIN3B (glutamate ionotropic receptor NMDA type subunit 3B): biochemical pActivity 4.3
